Organism: Homo sapiens
Source: Probes & Drugs

Targets (5):
- EED (embryonic ectoderm development): cellular pActivity 7.8
- RBBP4 (RB binding protein 4, chromatin remodeling factor): cellular pActivity 7.8
- EZH2 (enhancer of zeste 2 polycomb repressive complex 2 subunit): cellular pActivity 7.8
- SUZ12 (SUZ12 polycomb repressive complex 2 subunit): cellular pActivity 7.8
- AEBP2 (AE binding protein 2): cellular pActivity 7.8

Compound: PD128391
